# negative regulation of Wnt signaling pathway

Organism: Danio rerio
Source: ZFIN single-gene phenotypes, by affected structure or process
Aspect: biological process

Any process that stops, prevents, or reduces the frequency, rate or extent of the Wnt signaling pathway.

Genes whose perturbation gives this phenotype (1):
- tcf7l1a (transcription factor 7 like 1a): (disrupted) tcf7l1a<m881/m881> ZDB-PUB-020513-7

Further genes annotated to more specific terms (3):
apc, nanog, ptk7a

Identifier: GO:0030178
Synonyms: down regulation of frizzled signaling pathway; down regulation of Wnt receptor signaling pathway; down-regulation of frizzled signaling pathway; down-regulation of Wnt receptor signaling pathway; downregulation of frizzled signaling pathway; downregulation of Wnt receptor signaling pathway
Parent terms: is a negative regulation of signal transduction; is a regulation of Wnt signaling pathway
Regulates: negatively regulates Wnt signaling pathway
Child terms with annotated genes: negative regulation of canonical Wnt signaling pathway (3)
